Organism: Canis lupus familiaris
Source: Gene Ontology annotations
Aspect: biological process
Evidence codes: IBA biological aspect of ancestor; IEA electronic annotation

Genes annotated directly (1):
- LPAR5 (lysophosphatidic acid receptor 5): involved in, IBA; IEA

Genes annotated directly: involved in, IEA (6):
- SCN3A (sodium voltage-gated channel alpha subunit 3)
- SCN11A (sodium voltage-gated channel alpha subunit 11)
- SCN10A (sodium voltage-gated channel alpha subunit 10)
- THBS4 (thrombospondin 4)
- SLC45A4 (solute carrier family 45 member 4)
- MTOR (mechanistic target of rapamycin kinase)

GO term: behavioral response to pain
Any process that results in a change in the behavior of an organism as a result of a pain stimulus. Pain stimuli cause activation of nociceptors, peripheral receptors for pain, include receptors which are sensitive to painful mechanical stimuli, extreme heat or cold, and chemical stimuli.
Identifier: GO:0048266
Synonyms: behavioural response to pain
Parent terms: is a behavior; is a response to pain
Child terms with annotated genes: behavioral response to chemical pain (1)
